# NACHT domain binding

Organism: Bos taurus
Source: Gene Ontology annotations
Aspect: molecular function
Evidence codes: IEA electronic annotation

Binding to a NACHT (NAIP, CIITA, HET-E and TP1) domain. The NACHT domain consists of seven distinct conserved motifs, including an ATP/GTPase specific P-loop, a Mg2+-binding site and five more specific motifs.

Genes annotated directly (1):
- TRIM16 (tripartite motif containing 16): enables, IEA

Identifier: GO:0032089
Parent terms: is a protein domain specific binding
